Organism: Drosophila melanogaster
Source: Gene Ontology annotations
Aspect: cellular component
Evidence codes: IBA biological aspect of ancestor; IDA direct assay; IEA electronic annotation

Genes annotated directly (13):
- Cdep (Chondrocyte-derived ezrin-like domain containing protein): located in, IEA
- kra (krasavietz): located in, IDA PMID:19571116
- Mer (Merlin): is active in, IBA
- Mipp1 (Multiple inositol polyphosphate phosphatase 1): located in, IDA PMID:26628373; IEA
- Moe (Moesin): is active in, IBA
- Myo10A (Myosin 10A): located in, IDA PMID:18045836
- Nrg (Neuroglian): located in, IDA PMID:19320973
- Rab35 (Rab35): located in, IDA PMID:22407366
- shg (shotgun): located in, IDA PMID:18045836
- shot (short stop): located in, IDA PMID:19571116
- Spn (Spinophilin): is active in, IBA
- stac (staccato): located in, IEA
- wkd (whacked): located in, IDA PMID:22407366; IEA

Further genes annotated to more specific terms (4):
Vrp1, ena, CG9288, pico

GO term: filopodium
Thin, stiff, actin-based protrusion extended by the leading edge of a motile cell such as a crawling fibroblast or amoeba, or an axonal or dendritic growth cone, or a dendritic shaft.
Identifier: GO:0030175
Parent terms: is a actin-based cell projection
Child terms with annotated genes: filopodium tip (4)
